# Gallium nitrate

Organism: Homo sapiens
Source: Harmonizome dataset DrugBank Drug Targets
Set type: drug
Association: protein-drug associations by manual literature curation
Measurement: association by literature curation

Genes (7):
- ATP6V1B2 (ATPase H+ transporting V1 subunit B2)
- BGLAP (bone gamma-carboxyglutamate protein)
- IL1B (interleukin 1 beta)
- RRM2 (ribonucleotide reductase regulatory subunit M2)
- TF (transferrin)
- TFR2 (transferrin receptor 2)
- TFRC (transferrin receptor)

Link: http://www.drugbank.ca/drugs/DB05260
